BAX complex
Homo sapiens, Enrichr library Jensen COMPARTMENTS

Set type: proteins located in a subcellular compartment
Resource: http://compartments.jensenlab.org/

Genes (689):
ZNF667, CASR, ACHE, CYP11A1, TGFBR2, EI24, CYP2E1, TH, FOXO1, NAIP, IL15, GCG, SPP1, STAT5A, CDC25B, MSH2, GNRH1, YWHAE, AGT, XRCC1, PRKDC, HSPA1A, MIR1912, SLC2A3, FBXO32,
PRDX2, SERPINB5, LCN9, SIRT3, NTRK1, PYCARD, POLM, IFNB1, BIRC7, MMP3, STYK1, DENR, FGF2, IL1B, MT1E, CASP12, CASP10, ALOX12, FLT4, DDIT3, BCLAF1, SIL1, RBL2, HPGDS, BMI1,
TGM2, DNTT, RHOA, ATG12, TTC36, MT1A, BCL2L14, BTG2, PARP1, S100A4, HMGCR, DUOX1, BCL2A1, OCLN, NOX1, TPT1, MIR650, ALDH2, AR, RIPK1, IL4, SCN4A, HSD3B1, CLU, PGF,
BIRC3, GPX1, TNFRSF1A, SPICE1, PERP, TP53INP1, PIGF, ACE, CYBB, GHITM, PTPRC, FHIT, TNFRSF10B, DPYD, CD4, SRC, CDK7, FOXM1, PIDD1, NOTCH4, ZMAT3, EPO, SLC2A1, MAP2K7, CD68,
CDKN2C, ESR2, PPIF, GLP1R, BAK1, HSA-MIR-128-3P, HSA-MIR-22-3P, RABEPK, TXNRD1, EGF, APLN, GSR, GPX4, HSA-MIR-766-3P, KEAP1, REM1, GRIN2A, PPP1R13L, PTHLH, HSP90AA1, CREBBP, ATP2C1, MAP3K5, LITAF, RBMX,
MAPK9, PI4K2A, PHB1, MDM4, ING4, CASP5, CASP9, ONECUT2, CLDN5, WEE1, FOXP3, ERBB2, AKR1B1, TIMP2, HSA-MIR-152-3P, CTRL, BID, BAG1, TP63, MDM2, NOS1, HSA-MIR-98-5P, MAPK8, FIS1, SST,
PPARG, XK, CAST, PDCD5, DKK1, MET, BMF, MIR421, MAU2, SGCB, PIM2, BIRC6, TFAM, CDX2, AURKA, TRAF1, MAP2K4, AEN, KLF5, BCL2L2-PABPN1, PRND, AKT2, VEGFC, EDA, KITLG,
BANP, RECK, GAST, MSH6, NGFR, BCL2L11, ING1, JUN, CTNNB1, SPRR3, ENDOG, IL17A, PTK2, NFKBIA, TRAF6, JAK2, IGFBP3, GZMB, TXNL1, CDK6, ZAR1, SFRP1, ATIC, RTL10, PEG3,
FSHR, TCHP, RHAG, EFS, MRPL1, TERT, HIPK2, VCAM1, NFKB1, EPOR, MAP1LC3B, ATM, CTSB, CASP3, BIRC5, NOL3, ACTB, ENG, IRF3, ABL1, FAS, LCN2, PPARA, CDKN1B, HMGB1,
HIF1A, DUSP1, MCL1, SOCS3, TSPAN18, ALB, SLC25A26, LDB3, PRDX1, TECR, FOS, POU4F1, IL24, BMP2, RBMS1, GCLC, ERN1, NES, HMGA2, PRNP, MAGEB16, CALR, BIRC2, CYP19A1, KRT18,
BNIP3L, BACE1, MYC, CASP8, MAPK1, SOD1, ICAM1, STAT6, MKI67, MMP7, ZNF132, NTRK3, RUNX2, MAGEA2, CYCS, CYP1A1, CSF2, CDK1, CASP4, NME2, PSEN1, PPP1R13B, DRAM1, CD40, EP300,
TNFRSF25, KIT, CCND3, HSA-MIR-34A-5P, IFNG, ROCK1, TMBIM6, HSP90B1, AKT1, HDAC1, CCND1, PTCH1, IL7, FASLG, CASP2, HSPA5, HSA-MIR-135A-3P, APAF1, ATP1A1, PIM3, ARL6IP6, ZAP70, TXN, TNFSF13B, SNORD115,
HSP90AB1, TNFSF10, LYPLA1, GHSR, IFNA1, CDKN1A, NCAM1, PTPN13, DFFB, ARID5A, LOX, MBD4, PCDHA9, BMP15, DDB2, CXCL13, MAP3K11, SNAI1, ERCC1, HSPB2-C11orf52, SOX2, ALDH1A1, VDAC2, ITPR1, ANXA5,
FLT1, ASXL3, DNM1L, FGFR2, SMAD2, XAF1, RAD51, XRCC6, NPTX1, MEOX2, BCL2L12, GHRL, DNMT3A, SALL2, MAP1LC3A, DFFA, BRCA1, CXCL12, CTSS, ID1, WT1, HSA-MIR-15A-5P, REN, CXCR4, BAX,
BRCA2, NOS3, URGCP, ATF4, IGF1, MMP9, MIF, TIMP3, ATG5, EIF2S1, ESR1, GRINA, PLK1, CYP1A2, CDKN2B, FGF13, IKBKB, OR5M11, ID2, GRIN2B, PRIMA1, PPID, PDE5A, IL32, MTOR,
ELANE, SERPINE1, PRKG1, AGTR2, RGN, MTRNR2L4, IGF2R, REEP5, KLF4, LEP, PPM1D, ATG3, CDC25C, ZNF689, NGF, MTCH2, VTRNA2-1, GSK3B, GDNF, ABCG2, SQSTM1, MAPK3, BDNF, TOP1, IL3,
MAP2K1, CD40LG, GYPB, PCSK9, TP73, IGF2, NR4A1, RRAD, SKP2, NFKB2, PGAM5, CCNA2, TP53AIP1, CDK4, TCFL5, MMP1, NOX4, SLC25A5, CXCL8, CTSD, HK2, LEPR, TMEM219, IFT43, NTRK2,
MOAP1, VEGFA, RB1, AGTR1, ITGAM, TYMP, TMEM196, GRAMD4, IGF1R, CCNE1, INS, TNFRSF1B, MMP2, CHEK1, SREK1IP1, ING3, NQO1, ATG7, HAVCR1, TRADD, CLIC4, TNFRSF10A, TNFRSF21, DIABLO, OSCP1,
HSA-MIR-214-3P, CSRNP3, BOK, ZEB1-AS1, HSPB1, IL2, MAGEA2B, GSTP1, CCN2, TYMS, FLT3, PDLIM7, SMAD3, HSPA4, BAD, RAF1, CDKN2A, EIF4EBP1, ALOX15, TP53, FKBP14, RPS6KA1, BNIP3, ADIPOQ, CDH2,
XBP1, KDR, PPP1R15A, BCL2L1, MYCN, IL10, KRAS, HSPB3, CASP1, KMT5C, GDF15, MAGEB18, CD34, FAIM2, DNAJB7, SNAI2, TLR2, PRL, CIDEA, DUOX2, CCND2, DSCAM-AS1, TGFB2, IL6, TXNIP,
MAP3K12, SOCS1, CHEK2, JAK1, RBFOX3, STAT1, MAPK10, SIRT1, DAPK1, TNF, CCNA1, CIAPIN1, TFPI2, ZKSCAN1, FGF7, SHH, ZEB1, BNIP1, FGF1, ZNF582, TOMM22, GAS5, GFI1, NME1, CREB1,
SOD2, S100A8, RGS5, MAP2K3, EIF2AK3, SFN, SMPD1, TAF9, PLEKHB1, ALOX5, PARP14, PRSS38, BIK, RELA, STAT5B, SLC2A5, ANGPT1, SMAD4, MAP3K13, FOXD4L4, WWOX, CXCR3, CASP6, MPO, CCNE2,
BAG3, CDKN1C, UCP2, GADD45B, CD5, TP53BP2, CALB1, GSE1, GFAP, PAX3, STAT3, EGFR, MIR1273C, NPM1, PCSK1, CDH1, YWHAZ, POU5F1, XRCC5, BCL2L2, VDAC1, IGFBP5, MIR591, RASSF1, RPS13,
TNNI3, CYP1B1, MAP3K1, SELP, PINK1, MTDH, FOXO3, ABCC1, CSF3, CDC25A, MYD88, CD8A, PDCD4, MT2A, CD38, NDRG2, BECN1, NOTCH3, PGR, ATF6, SIVA1, DKK3, CDK2, BCL6, ODC1,
BANF1, GJA1, HSA-MIR-221-3P, RPS6KB1, KLK3, MSH3, CCL2, KLF10, NANOG, BCL2L10, APLNR, PLAUR, CFLAR, TNFSF12, IL18, MIR7-3HG, FADD, NR3C1, ABCB1, TGFB1, KL, MAPK14, BBC3, XIAP, MGMT,
SLC25A6, GLI1, IFI6, PTPA, EGR1, ATF3, MLH1, NOS2, GAPDH, GDF9, TRIM39, SPHK1, MAPK11, NOTCH1, TIMP1, PMAIP1, BGLAP, OLR1, NFE2L2, EDN1, CD44, HSA-LET-7C-5P, HSA-MIR-30B-5P, CHRNA4, CCNG1,
HBA1, BCAP31, DND1, CAT, APEX1, HSPB6, SH3GLB1, PROM1, HGF, DAXX, APP, PTGS2, OGG1, HTRA2, HSPA1L, RDH11, H2AX, CD19, WDTC1, DNMT1, BCL2, PMS2, CASP7, TLR4, HRK,
ATP1A4, SOWAHC, MFN2, CCNB1, BMP4, HMOX1, MFN1, E2F1, HRAS, PTEN, CDK5, PRKCA, GADD45A, CNR1
